microRNA set: NONHSAG033581
Species: Homo sapiens
Database: miEAA, NPInter mature

microRNAs (2):
hsa-miR-1197, hsa-miR-181b-3p
